Organism: Homo sapiens
Source: Rat Genome Database disease ontology annotations
Evidence codes: IAGP association of genotype and phenotype

Genes annotated directly (1):
- CIDEC (cell death inducing DFFA like effector c): IAGP from ClinVar; IAGP from OMIM; IAGP from ClinVar PMID:25741868; 1 more

Disease: familial partial lipodystrophy type 5
A familial partial lipodystrophy characterized by autosomal recessive inheritance that has material basis in mutation in the CIDEC gene on chromosome 3p25.
Identifier: DOID:0070203
Synonyms: CIDEC-RELATED CONDITION; CIDEC-RELATED FAMILIAL PARTIAL LIPODYSTROPHY; CIDEC-related FPLD; familial partial lipodystrophy associated with CIDEC mutations; FPLD5; LIPODYSTROPHY, FAMILIAL PARTIAL, TYPE 5
Parent terms: is a familial partial lipodystrophy; is a autosomal recessive disease
